Organism: Homo sapiens
Source: Enrichr library Rare Diseases AutoRIF ARCHS4 Predictions
Set type: genes associated with a disease
Resource: https://amp.pharm.mssm.edu/geneshot/

Genes (200):
A4GALT, ABCC1, ACKR4, ADAM33, ADGRA2, ADM, AEBP1, ANGPTL2, ANTXR1, ANXA5, ARHGAP31, ASPN, BDKRB2, BGN, BMP1, C1QTNF5, C1R, C1S, CALHM2, CAVIN1, CCDC80, CD109, CD151, CD248, CD63,
CD81, CHPF2, CLCN7, CLMP, COL10A1, COL12A1, COL15A1, COL16A1, COL1A1, COL6A1, COL6A2, COL6A3, COPZ2, CREB3L1, CRTAP, CSNK1D, CTHRC1, CTSF, CYB5R3, CYBRD1, DAB2, DCN, DDR2, DMPK, DNASE1L2,
DOCK6, DRAM1, ECM1, EFEMP2, EGFL7, EHD2, EME2, EMILIN1, EMP1, ENG, EOGT, ETS2, EVA1B, EVC, FAM180A, FAM20C, FBLN2, FBLN5, FGF7, FHOD1, FKBP9, FRMD6, FRMD8, FZR1, GAS6,
GDF3, GLI4, GLIS2, GNA15, GPNMB, GRAMD1A, GREM1, HSPG2, HTRA1, HTRA3, IFI16, IFITM3, IGFBP4, IGFBP6, IHH, INHBB, ISLR, ISM1, ITGA9, ITGB1, ITGB5, JCAD, KANK2, KIRREL1, LAMA4,
LAMB2, LAMP1, LAPTM4A, LATS2, LGALS1, LIMS2, LMNA, LOX, LOXL1, LRP1, LRRC15, LTBP2, LUM, MAP3K12, MAP3K6, MARVELD1, MC1R, METRNL, MFAP4, MFSD12, MGAT1, MMP14, MMP2, MMP3, MRC2,
MRGPRF, MSLNL, MSRB3, MXRA5, MXRA8, MYOF, NAGLU, NBL1, NUCB1, OLFML2B, PAMR1, PARVA, PCOLCE, PDCD1LG2, PDGFRB, PEAR1, PI4K2A, PLXND1, PML, PMP22, PODN, PRRX1, PRRX2, PTX3, PXDC1,
QSOX1, RAB3IL1, RABL6, RCN3, RECK, RHBDF1, RNF225, RNH1, RRAS, RTEL1-TNFRSF6B, RUNX1, SCARF1, SCARF2, SELENON, SERPINB6, SERPINE2, SERPING1, SFRP4, SH3PXD2A, SH3PXD2B, SLC12A4, SLC38A10, SLC39A13, SLC49A3, SMIM3,
SNX33, SNX9, SORBS3, SPHK1, SSC5D, STING1, STOM, SYDE1, TAF1C, TIMP2, TMEM119, TMEM43, TNFRSF11B, TNS2, TNS3, TPM4, TRIP10, TSPAN4, TWIST2, UBA7, VASN, VAT1, VEGFC, VIM, ZYX

Gene list: Angiomyomatous Hamartoma
